interleukin-3 receptor activity
Macaca mulatta, Gene Ontology annotations

Combining with interleukin-3 and transmitting the signal from one side of the membrane to the other to initiate a change in cell activity.

Identifier: GO:0004912
Synonyms: IL-3 receptor activity; IL-3R
Parent terms: is a cytokine receptor activity
Aspect: molecular function
Evidence codes: IBA biological aspect of ancestor; IEA electronic annotation

Genes annotated directly (3):
- IL5RA (interleukin 5 receptor subunit alpha): enables, IBA
- IL13RA2 (interleukin 13 receptor subunit alpha 2): enables, IBA
- IL3RA (interleukin 3 receptor subunit alpha): enables, IBA; IEA
